SoxS iModulon
Escherichia coli K-12 MG1655, iModulonDB, dataset precise278

Regulator: SoxS
Function: Oxidative stress response
Category: Stress Response
Overlap with the known regulon: precision 56%, recall 43%
Method: independent component analysis of an RNA expression compendium
Expression variance explained: 0.05%

Member genes:
- lpxC (b0096): UDP-3-O-acyl-N-acetylglucosamine deacetylase [Cell wall/membrane/envelope biogenesis]
- yaiA (b0389): protein YaiA [Function unknown]
- decR (b0447): DNA-binding transcriptional activator DecR [Transcription]
- mdlA (b0448): ABC transporter family protein MdlA [Inorganic ion transport and metabolism]
- mdlB (b0449): ABC transporter family protein MdlB [Inorganic ion transport and metabolism]
- lipA (b0628): lipoyl synthase [Coenzyme transport and metabolism]
- fldA (b0684): flavodoxin 1 [Energy production and conversion]
- ybjC (b0850): DUF1418 domain-containing protein YbjC [Function unknown]
- nfsA (b0851): NADPH-dependent nitroreductase NfsA [Energy production and conversion]
- rimK (b0852): ribosomal protein S6 modification protein [Nucleotide transport and metabolism]
- poxB (b0871): pyruvate oxidase [Energy production and conversion]
- mdtG (b1053): efflux pump MdtG [Amino acid transport and metabolism]
- ymgA (b1165): putative two-component system connector protein YmgA [Function unknown]
- ariR (b1166): regulator of acid resistance, influenced by indole [Transcription]
- ribA (b1277): GTP cyclohydrolase 2 [Nucleotide transport and metabolism]
- ydbK (b1378): putative pyruvate-flavodoxin oxidoreductase [Energy production and conversion]
- nhoA (b1463): arylamine N-acetyltransferase [Secondary metabolites biosynthesis, transport, and catabolism]
- rspB (b1580): putative zinc-binding dehydrogenase RspB [Energy production and conversion]
- rspA (b1581): mandelate racemase/muconate lactonizing enzyme family protein RspA [Cell wall/membrane/envelope biogenesis]
- fumC (b1611): fumarase C [Energy production and conversion]
- zwf (b1852): NADP(+)-dependent glucose-6-phosphate dehydrogenase [Nucleotide transport and metabolism]
- cpsG (b2048): phosphomannomutase [Nucleotide transport and metabolism]
- nfo (b2159): endonuclease IV [Replication, recombination and repair]
- yeiI (b2160): putative sugar kinase YeiI [Carbohydrate transport and metabolism]
- inaA (b2237): putative lipopolysaccharide kinase InaA [Signal transduction mechanisms]
- aegA (b2468): putative oxidoreductase Fe-S subunit AegA [Energy production and conversion]
- fldB (b2895): flavodoxin 2 [Energy production and conversion]
- ygfZ (b2898): folate-binding protein [Function unknown]
- yggX (b2962): putative Fe(2(+))-trafficking protein [Energy production and conversion]
- mltC (b2963): membrane-bound lytic murein transglycosylase C [Cell wall/membrane/envelope biogenesis]
- yhcN (b3238): DUF1471 domain-containing stress-induced protein YhcN [Function unknown]
- treF (b3519): cytoplasmic trehalase [Carbohydrate transport and metabolism]
- nepI (b3662): purine ribonucleoside exporter [Amino acid transport and metabolism]
- frvX (b3898): peptidase M42 family protein [Carbohydrate transport and metabolism]
- sodA (b3908): superoxide dismutase (Mn) [Inorganic ion transport and metabolism]
- fpr (b3924): flavodoxin/ferredoxin-NADP(+) reductase [Energy production and conversion]
- oxyR (b3961): DNA-binding transcriptional dual regulator OxyR [Transcription]
- soxS (b4062): DNA-binding transcriptional dual regulator SoxS [Transcription]
- yjjW (b4379): putative glycyl-radical enzyme activating enzyme YjjW [Post-translational modification, protein turnover,and chaperones]
- yjjI (b4380): DUF3029 domain-containing protein YjjI [Nucleotide transport and metabolism]
- yobH (b4536): protein YobH [Function unknown]
